# 2',3'-cyclic-nucleotide 2'-phosphodiesterase activity

Organism: Macaca mulatta
Source: Gene Ontology annotations
Aspect: molecular function
Evidence codes: IBA biological aspect of ancestor

Catalysis of the reaction: nucleoside 2',3'-cyclic phosphate + H2O = nucleoside 3'-phosphate.

Genes annotated directly (1):
- ADPRM (ADP-ribose/CDP-alcohol diphosphatase, manganese dependent): enables, IBA

Identifier: GO:0008663
Parent terms: is a cyclic-nucleotide phosphodiesterase activity
